Organism: Sus scrofa
Source: Gene Ontology annotations
Aspect: biological process
Evidence codes: IEA electronic annotation; ISS sequence or structural similarity

Genes annotated directly (3):
- SOX9 (SRY-box transcription factor 9): involved in, ISS
- TBX20 (T-box transcription factor 20): involved in, IEA
- TGFB1 (transforming growth factor beta 1): involved in, IEA

Further genes annotated to more specific terms (30):
ADAMTS19 ADAMTS5 CDH11 DCHS1 DLL4 ELN EMILIN1 GATA3 GATA4 GATA5 GJA5 HEY2 HEYL JAG1 MEF2C NOTCH1 RB1 RHOA ROBO2 ROCK2 SLIT2 SLIT3 SMAD2 SMAD4 SMAD6
SOX4 STRA6 TIE1 TWIST1 ZFPM1

GO term: heart valve morphogenesis
The process in which the structure of a heart valve is generated and organized.
Identifier: GO:0003179
Parent terms: is a anatomical structure morphogenesis; part of heart valve development
Child terms with annotated genes: aortic valve morphogenesis (24); atrioventricular valve morphogenesis (12); coronary sinus valve morphogenesis (1); pulmonary valve morphogenesis (13); sinoatrial valve morphogenesis (1); heart valve formation (9)
